Transcription factor: ZNF318 (zinc finger protein 318)
Species: Homo sapiens
Database: DoRothEA, low-confidence levels D and E
Confidence scale: A (highest, curated) to E (lowest, predicted from motifs or co-expression)

Confidence D, positive mode of regulation (457):
ABCC3, ABCG1, ABT1, AC002366.3, AC005083.1, AC012314.19, AC012507.4, AC142472.6, AC144652.1, AC195454.1, ACVR1, ADAMTS14, ADAMTS6, ADAR, ADGRA2, ADGRF3, ADGRG3, ADGRV1, AF165138.7, AFF1, AIG1, ALDH1A2, AMBRA1, AMN1, AMPD3,
ANAPC5, ANK3, ANP32E, ANXA1, ANXA11, ANXA4, AP001042.1, AP4S1, APPBP2, AREG, ARID1A, ARID3B, ARID5B, ARL4A, ASAP1, ASIC4, ATF3, ATP2B4, ATP6V0A1, B2M, BACH1, BACH2, BAIAP2, BBC3, BCL3,
BHLHE40, BMERB1, BRD2, BTG2, BTN3A1, BZW2, C12orf76, CACYBP, CAPN2, CCDC150, CCDC162P, CCDC97, CCL24, CCND3, CCT6B, CD53, CD55, CD63, CDC14A, CDC42BPA, CDYL, CEP63, CFAP45, CHCHD4P2, CHD2,
CLEC16A, CLIC1, CLN8, CMIP, CNIH3, CNST, CPED1, CPNE5, CREB3L2, CRKL, CRPPA, CTBS, CTD, CTIF, CTNNA1, CTPS1, CTTN, CUX1, CXXC5, CYP4A22, CYREN, DDIT4, DDX3X, DDX59, DDX60L,
DEPDC5, DHX9, DLGAP1, DNHD1, DUSP10, DYRK1A, E2F3, EFHC1, EGLN3, EHD1, EIF4G3, ELF1, ELF4, EMP3, EPAS1, ERCC1, ERN1, ETFB, ETV1, FAM111A, FGGY, FMNL1, FNBP1, FNDC3B, FOS,
FOXO3, FOXP1, FPR1, FTH1, GABARAPL1, GADD45A, GALNT5, GANC, GAPDHP14, GBE1, GDF15, GDPD4, GLG1, GSE1, GSN, GTF2H1, GTPBP2, GYPC, H3C9P, H4C2, H4C5, H4C8, HCG20, HCG27, HES1,
HIGD1AP13, HK1, HKDC1, HLCS, HPS1, HPS5, HTATSF1P2, ID2, ID3, IGF2BP3, IGF2R, IL23A, ILF3, INPP1, INTS7, IRF2BP2, ISG15, ITFG1, ITGB1, ITGB5, ITPR1, ITPR2, JMJD1C, KB, KCNH2,
KDM6B, KIAA0513, KIF13A, KLF6, KLF9, KNL1, KRT8, KRT8P42, KSR1, LAMTOR5, LAPTM4B, LDLR, LGALS1, LHFPL2, LIMA1, LIMD1, LINC00431, LINC00534, LINC00607, LINC00870, LINC00887, LINC01151, LINC01258, LINC01354, LINC01412,
LINC01484, LINC01485, LINC01531, LINC01625, LINC01629, LINC01641, LINC01816, LINC01970, LINC02026, LINC02139, LINC02145, LINC02212, LIPC, LITAF, LMNA, LRBA, LRRC41, LTBP1, LYRM1, MAD2L1BP, MADD, MAFG, MAGOHB, MALAT1, MAN2A2,
MAP1LC3B2, MAPK6, MARCHF2, MARS1, MASCRNA, MAST2, MBD6, MBNL2, MCF2L2, MDM2, MDM4, MED15, MEF2C, MICAL2, MINDY1, MIR22HG, MIR3681HG, MIR4645, MIR493, MOV10, MOV10L1, MPP1, MRC2, MRPL1, MRPL48,
MRPS10, MRPS27, MSANTD3, MTCYBP44, MTHFR, MTMR4, MTSS1, MXI1, MYB, MYEOV, MYO18B, NABP1, NAMPT, NAV2, NCOA7, NEAT1, NEDD4L, NFIA, NFIX, NKIRAS1, NMI, NOP56P1, NOP58, NPL, NR2F2,
NR4A2, NR4A3, NUCB2, OLMALINC, OSTCP1, P2RY8, PAFAH2, PC, PCBP1, PCSK6, PCYT1A, PDE4A, PDIK1L, PFKFB2, PHF12, PICALM, PIK3CD, PIP4K2A, PIP5KL1, PKM, PLA2G6, PLD3, PLEC, PLEKHA2, PMAIP1,
POU2F1, PPCDC, PPP1R15A, PPP1R9B, PRECSIT, PRKAR2B, PROSER2, PRPF31, PRRC2A, PSMA3, PSMB9, PTP4A2, PTPRJ, PUS10, PXN, RAB11FIP1, RAB27A, RAB31, RAC2, RAPGEF6, RASGRP3, RBCK1, RBM39, RCSD1, RDUR,
RELN, RERE, RHO, RHOBTB3, RHOG, RHOH, RIC1, RMC1, RMI2, RNA5SP120, RNA5SP493, RNU1-24P, RNU1-4, RNU2-1, RNU4ATAC, RNU6-1, RNU7-1, RP1, RPARP, RPGR, RPL10P7, RPL3, RPS15AP38, RPS24, RPS6KC1,
RPSAP2, RTN4, RUFY3, RUNX1, S100PBP, S100Z, SACK1A, SAE1, SAMD4A, SCARB1, SDE2, SDSL, SECTM1, SEMA4D, SEPTIN9, SERPINH1, SH3BP5, SIGLEC15, SLC12A8, SLC1A5, SLC22A23, SLC2A1, SLC35D4, SLC3A2, SLC7A11,
SLC7A8, SMAP2, SNAP23, SNORA3A, SON, SOX6, SPATA1, SPATS2L, SPRED2, SREBF2-AS1, SRP54, SSBP3, SSH1, ST7, STAT1, STON2, STXBP5, SUPV3L1, SYNGAP1, TAGLN2, TBC1D14, TBC1D31, TCEANC, TCN2, TGFBR3,
TGIF1, TGM3, THADA, THAP9, TIPE1, TLK1, TM2D1, TM4SF19, TM9SF4, TMEM120B, TMEM144, TMEM245, TMSB4X, TNFAIP3, TNFAIP8, TNFSF9, TRABD2A, TRANK1, TRIB3, TRIM69, TRUB2, TTI2, TTLL4, TUBB2A, TXNRD1,
U3.39, U4.4, UBAC1, UBC, UBE2D3, UBE2O, USF1, USP2, USP32, USP48, USP6NL, VAMP5, VPS13D, WARS1, WBP4, WDR74, WEE1, WT1, YPEL5, Y_RNA.428, ZBTB38, ZC3H4, ZC3HAV1, ZEB2, ZFP36L1,
ZFP36L2, ZNF143, ZNF184, ZNF510, ZNF608, ZNF655, ZSCAN31
